Set: Elementary_body
Species: Homo sapiens
Database: Enrichr library Jensen TISSUES
Set type: genes or proteins expressed in a tissue or cell type
Resource: http://tissues.jensenlab.org/

Genes (11):
CD40LG CD79A CPN1 ESCO2 GRPEL1 H1-0 HNRNPC HSPD1 IZUMO2 NAT9 STX10
